Transcription factor: SIM1 (SIM bHLH transcription factor 1)
Species: Homo sapiens
Database: ChEA3 tissue library, osteoblast
Content: genes co-expressed with the factor in samples of this tissue

Co-expressed genes (299):
ALDH1A1, ZNF519P3, AC114755.3, EPHB6, RP11-78F17.3, TCIM, ADH1B, BRINP2, RIPOR3, CFAP126, SOD3, OSR2, CRABP1, MASP1, F10, TWIST2, BHLHE22, FOXF1, PLEKHA6, ADH1A, CYP7B1, FOXF2, RASL11A, RAB3D, MEIS1,
FBLN2, S1PR3, OTULINL, ADAM33, TTTY25P, IRAK3, PTK2B, ISL2, SOCS1, TBX4, CHRDL1, PRIMA1, SAA2-SAA4, OLFM4, APCDD1, CLIC6, GPRC5B, ADM, APOD, OR7E4P, REXO1L2P, PRSS59P, LMTK3, SOD2, C3,
ACVRL1, LINC02572, PDZK1IP1, IRS2, TBX5, SYPL2, CLDN7, DAB1, SLC10A6, CNNM1, CD79B, GLDN, CIMAP1B, MAB21L1, RASL11B, SECTM1, SALL1, SLC39A8, SFRP1, ADGRD1, SAA2, SHC3, HSD11B1, TRANK1, CYP19A1,
SHOX2, GRK5, WNT2, TNFAIP2, ADCY3, ANO4, CLU, FBLN1, HLA-H, EDNRB, POM121L7P, ECE1, RASL12, RARRES1, NYNRIN, STOM, TLE1, CEBPD, SORBS1, CHRM2, JAK3, DPT, C1QTNF1, SERINC2, ROM1,
TDRD10, HCG4P11, PGM5, POU2AF3, PISD, OR7D4, SNX19P2, CEBPB, STRA6, C1R, EIF4BP2, OAF, OR13C2, DKK1, TNFSF13B, STAT5B, RGL3, MBL1P, FAM167B, RP11-15E1.6, C1RL, GLUL, KRT38, CP, KRT8P48,
ADRA1B, MARCHF10, CD1D, CPXM2, COL7A1, CD7, POM121L9P, ASTN1, YPEL4, GGTLC2, PKD1L2, EIF4A2P3, MYLKP1, RP11-44N12.4, HOXC13, SERPING1, BMP4, ATXN7L2, LGALS9, RGCC, TNFSF14, IL15RA, SNCAIP, CLDN23, POM121L3P,
ZFP36, ADGRA2, CLUHP1, CTD-2230M5.3, DEFB129, KRTAP13-6P, MED15P4, NDUFA5P8, RP11-715L17.1, RPL7AP12, TIMM17BP1, TRIM51DP, ZBTB16, LDB1, CSF1, CAPN3, KCNIP2, ELF3, SLC26A6, RP11-589F5.4, TBKBP1, RP11-396M11.1, RP3-509I19.1, MBL3P, GRIA1,
LY75-CD302, CHKB-CPT1B, POM121L1P, C1S, PDK4, SAA1, MTATP6P13, OPRL1, CFD, CYP24A1, RBMS1P1, FRAS1, MAOA, PIK3R1, HPSE2, TMT1A, CBX7, CTD-2545G14.7, EHD3, RP11-111F16.2, PRKG2, ACBD4, EEPD1, SLC40A1, TRABD2A,
HOXD12, PGM5P4, TBX3, RP1-4G17.5, GALNT15, AADACL4, CFB, PCDH8, RARRES2, C10orf105, AVIL, COL16A1, DENND2D, MAP3K12, AGTRAP, TYMP, POR, PRR5, TSPOAP1, GJD3, ARID3A, METTL25B, GPR153, ADHFE1, OR10Q1,
GRAMD1A, OSR1, DAPK2, SIX5, XPC, AC073610.5, ITPKC, LYPD3, RBPMS, OBSL1, RP11-104C4.4, ACKR4, RP11-54F2.1, C22orf15, SULT1C2, TMEM140, BATF2, NYAP1, PSG9, ACSS1, WEE1, CHST7, GDPD5, CASP1, CPT1C,
PRRT1, AC018738.2, TNFSF12, TWIST1, CYB5A, ENGASE, PTCH1, UNC93B2, CEMIP, PTPRU, PITX1, ARHGEF25, IRF2BPL, CDC20P1, LRP1B, PCDH8P1, PLB1, RGS2, CD248, KCNQ3, CRTC1, KRTAP10-9, ALDH3B1, AC234582.2, CDC42EP4,
CH25H, NDN, ZNF703, TMEM25, GRTP1, C1QTNF7, PIDD1, PLXNC1, BMF, SLC7A7, TMOD1, PLCH1, NIPAL4, S1PR2, STEAP2, IRX1, MGAT1, HCG4P7, XXBAC-BPG246D15.9, TCF21, CYP27A1, MAGEC2, SAA4, HOXD13
